UDP-N-acetylglucosamine-lysosomal-enzyme N-acetylglucosaminephosphotransferase complex
Macaca mulatta, Gene Ontology annotations

A protein complex that possesses UDP-N-acetylglucosamine-lysosomal-enzyme N-acetylglucosaminephosphotransferase activity; the bovine complex contains disulfide-linked homodimers of 166- and 51-kDa subunits and two identical, noncovalently associated 56-kDa subunits.

Identifier: GO:0070622
Synonyms: UDP-N-acetylglucosamine:lysosomal-enzyme N-acetylglucosamine-1-phosphotransferase complex
Parent terms: is a transferase complex, transferring phosphorus-containing groups; part of lysosome
Aspect: cellular component
Evidence codes: IEA electronic annotation

Genes annotated directly (1):
- GNPTG (N-acetylglucosamine-1-phosphate transferase subunit gamma): part of, IEA
